Gene list: MP_ABNORMAL_OSTEOID_THICKNESS
Species: Mus musculus
Database: MSigDB 2026.2.Mm, Mammalian Phenotype Ontology
Description: anomaly in the width of the layer of newly formed organic bone matrix secreted by osteoblasts
Exact source: MP:0010928

Members (7):
Ano6, Dpp3, Fgf23, Ibsp, Naca, Nbr1, Serpinf1
